Organism: Homo sapiens
Source: Enrichr library Rummagene kinases
Set type: gene sets mined from supplementary tables of open-access papers
Resource: https://rummagene.com/

Genes (775):
ABCA2, ABHD8, ABI3BP, ABR, ACKR4, ACSBG1, ACSL6, ACSM5, ACSS1, ACY3, ADAMTS13, ADAMTS19, ADAMTS5, ADAMTSL3, ADCY8, ADIPOR2, ADRB2, AGAP3, AGPAT3, AGT, AHCYL1, AHNAK, AIG1, AJAP1, AJM1,
ALDH1A1, ALDH1L1, ALDH9A1, ALOX12B, AMIGO1, AMOT, ANK1, ANKFY1, ANKRD16, ANKRD24, ANKRD26, ANKRD28, ANKRD29, ANKRD33B, ANKRD55, ANO5, ANXA3, ANXA7, ANXA8, ANXA8L1, APCDD1, APLP1, APOD, APOE, ARAP2,
ARFGAP2, ARHGAP31, ARHGEF17, ARHGEF37, ARMC12, ARMCX4, ARRB1, ARRDC2, ASH1L, ASIC3, ASIC4, ASPA, ASPHD1, ATG13, ATP10A, ATP10B, ATP13A4, ATP1A4, ATP6V0E2, ATP6V1A, ATP7B, ATPAF1, AZIN2, B4GALT6, BAALC,
BAG1, BAIAP3, BBOX1, BBS1, BEST1, BEX1, BEX2, BEX3, BEX4, BID, BMP2, BRD10, BRSK1, BTBD9, C1QL3, C1QTNF5, C8orf44-SGK3, CACNA1D, CACNG8, CALB1, CALCRL, CAMK2B, CAMKK1, CAMTA2, CARD14,
CASP9, CASTOR1, CCDC120, CCDC13, CCDC160, CCDC163, CCDC171, CCDC183, CCDC184, CCDC186, CCDC68, CCDC85B, CCNQ, CD5, CDC42BPB, CDK9, CDKL2, CDKL5, CDS2, CDYL2, CEND1, CEP126, CEP350, CES3, CFAP410,
CFAP74, CGREF1, CHCHD6, CHD3, CHDH, CHIC1, CHMP3, CHN1, CHP1, CHRFAM7A, CHRM4, CHRNA7, CHST1, CHST15, CHST9, CIBAR2, CIDEA, CLCN4, CLEC16A, CNGA4, CNKSR2, CNTFR, COG1, COL20A1, COL26A1,
COLGALT2, CPEB1, CREBRF, CREG2, CRH, CRLF1, CSGALNACT1, CSMD1, CTBP2, CTTNBP2, CTXN2, CYP2J2, CYP7B1, CYRIA, D2HGDH, DAGLA, DAND5, DAPK1, DBP, DCLK1, DCTN1, DCUN1D2, DDAH1, DDIT4, DENND11,
DENND5A, DEPTOR, DEXI, DGKE, DGKG, DGLUCY, DHCR24, DHCR7, DIRAS2, DIS3L, DLG4, DMKN, DMTN, DNAAF11, DNAH1, DNAH7, DNAJB2, DNAJC5, DNM1, DNPH1, DOC2A, DOC2B, DOCK1, DPP6, DPP8,
DRP2, DUSP7, DUSP9, EDIL3, EDNRB, EEF1AKMT2, EFNA3, EFR3B, EGLN3, EMX1, EMX2, ENDOU, ENPP4, ENPP5, ENTPD3, ENTPD6, ENTREP1, EPHB6, EPHX1, EPOR, EXOC3, EXTL1, F5, F7, FAM124A,
FAM13A, FAM199X, FAM219A, FAN1, FAT3, FBXL2, FBXO36, FBXO44, FDFT1, FERMT1, FGF11, FGF14, FGF22, FHDC1, FKBP8, FLRT2, FMO2, FNDC5, FRAT1, FRMD5, FSD1L, FYB2, FYRD1, GALT, GARNL3,
GAS2L1, GATA2, GATA5, GBF1, GCAT, GCDH, GCLC, GDA, GFOD1, GHRHR, GLP1R, GLP2R, GLUL, GNAI1, GNPTG, GOLM2, GORASP1, GOT1, GPAM, GPC5, GPD1L, GPLD1, GPM6B, GPR26, GPR37L1,
GPR45, GPR61, GPR75, GPT, GREB1, GREB1L, GRIA1, GRIA3, GRIN2A, GRINA, GRK3, GSTM3, GSTO2, GUCY1A1, HABP4, HADHB, HAGHL, HAPLN1, HERC3, HHIPL1, HIF3A, HIPK2, HMGN5, HOATZ, HOGA1,
HP, HPR, HS3ST2, HS6ST2, HSD17B14, HSDL2, HSF4, HSPA2, HTRA1, HYCC2, IDS, IFITM10, IGDCC3, IGSF1, IL11RA, INHA, INKA2, INPP5J, IPCEF1, IQSEC2, IRX3, IVD, JADE2, JADE3, JAKMIP1,
JMJD7-PLA2G4B, KALRN, KANK1, KCNA2, KCNAB2, KCNC3, KCND1, KCND2, KCNG1, KCNG2, KCNH3, KCNJ16, KCNMB2, KCNMB4, KCNQ5, KCTD21, KCTD6, KIAA0319, KIAA0930, KIAA1549L, KIAA1671, KIF1C, KLF9, KLHDC9, KLHL36,
KLHL9, KYAT1, L1CAM, L2HGDH, L3MBTL1, LARS2, LDOC1, LHFPL1, LIFR, LINGO2, LMNTD1, LMTK2, LONRF2, LPL, LPO, LRP8, LRRC8A, LRTOMT, LYNX1, LYNX1-SLURP2, LYPD1, LYPD5, LYSMD2, LYVE1, MADCAM1,
MAGEH1, MAOA, MAP3K10, MAP3K5, MAP3K9, MAP4, MAPK12, MAPK9, MARCHF4, MARVELD3, MAS1, MASP1, MB, MCRIP2, MEIG1, MFRP, MINK1, MLC1, MME, MOB3B, MOCS2, MPDZ, MRAS, MROH7, MROH8,
MRPL41, MST1, MST1L, MSX2, MT3, MTA3, MTCH1, MTMR10, MYBPC1, MYH14, MYO5A, MYO9A, MYOD1, MYORG, NACC2, NAXD, NCKIPSD, NCOA2, NDUFAF1, NECAB1, NEIL1, NELL1, NFS1, NGEF, NKAIN3,
NMUR2, NOXA1, NPAS4, NPPA, NPPC, NPTX1, NR1D1, NR1D2, NR2F1, NRBP2, NRG2, NRGN, NSMF, NT5C2, NT5DC1, NT5DC3, NTPCR, NUDT10, NUDT11, NWD1, NXNL2, NYAP2, OGDHL, OGFRL1, OLFM1,
OMD, OPRL1, OSBPL11, OSBPL1A, OSBPL2, OSGIN2, OXCT1, P2RX6, P2RY13, PAPLN, PARP3, PCCA, PCDH20, PCDH9, PCDHGA2, PCDHGA3, PCLO, PCSK1N, PCSK4, PDE1B, PDE4A, PDK4, PDP2, PDPK1, PDPK2P,
PDZD2, PDZD8, PDZD9, PEAK1, PEBP1, PEBP4, PER2, PER3, PEX11A, PEX19, PFKP, PGAM1, PGAM4, PHACTR1, PHF24, PHGDH, PHKG1, PHYHD1, PI4KA, PIGZ, PIK3CB, PINK1, PIP5K1B, PITPNM2, PLA2G4B,
PLA2G4C, PLCH1, PLEC, PLEKHM3, PLK5, PLPP4, PLXNB3, PMVK, PNMA2, POLR2F, POLR3H, POU2AF3, PPARA, PPARGC1A, PPFIA3, PPIF, PPIP5K1, PPP1R13B, PPP1R26, PPP1R3D, PPP1R3F, PPP1R9B, PPP2R2D, PRDM8, PREX2,
PRICKLE2, PRKAG2, PRKAR1B, PRKX, PRKY, PRRG1, PRSS35, PRXL2A, PSAT1, PSTK, PSTPIP1, PTGDS, PTGFR, PTH1R, PTPN5, PTPRD, PTPRM, PWWP3B, PYGB, RAB11FIP2, RAB18, RAB26, RAB27B, RAB37, RAB40C,
RADX, RAMP1, RASGRF2, RASGRP1, RASSF4, RBP4, RD3, REEP6, RET, RGL3, RGS11, RGS20, RIC3, RIDA, RIMBP2, RIMKLA, RIMS4, RIN2, RIPOR2, RMND5B, RNF103-CHMP3, RNF170, RNF208, RNF32, RORA,
RPH3A, RPP25L, RPS6KA2, RSPO2, RTN4RL2, RTP1, RUBCN, RUNX1T1, RUSC2, RYR1, SACK1H, SAFB2, SAMD11, SCAI, SCARA5, SCG5, SCN11A, SCN1B, SCN4B, SDHA, SELL, SEMA4B, SEMA4D, SEMA6B, SERPINC1,
SERPINI1, SERPINI2, SERTM1, SESN1, SEZ6L2, SFMBT2, SFTPD, SFXN5, SGIP1, SGK3, SH2D5, SH2D6, SHISA6, SHISA9, SHISAL2B, SHTN1, SIDT1, SIGLEC14, SIGLEC5, SIRPA, SIRPB1, SIRPG, SIRT3, SLC12A4, SLC14A1,
SLC15A2, SLC17A8, SLC1A1, SLC1A3, SLC22A5, SLC24A4, SLC25A1, SLC25A33, SLC25A53, SLC26A1, SLC29A2, SLC35G3, SLC35G4, SLC35G5, SLC35G6, SLC38A1, SLC39A11, SLC44A2, SLC4A10, SLC4A4, SLC5A12, SLC7A11, SLC7A2, SLC8A1, SLC9A7,
SLITRK2, SMAP2, SMARCA2, SMIM10, SMIM10L2A, SMIM10L2B, SMIM17, SMOX, SNAI3, SNN, SNTA1, SNURF, SNX19, SNX31, SORCS2, SORCS3, SORD, SORL1, SOX3, SPACDR, SPATA2, SPATA25, SPNS2, SPOCK2, SPON1,
SPRYD7, SPTBN1, SRSF5, SSRP1, ST6GALNAC6, STAR, STEAP2, STK32A, STXBP5, STYK1, SULF2, SYBU, SYCP2, SYCP2L, SYDE2, SYN3, SYNPO2, SYT12, SYTL4, TACC1, TAF3, TAMALIN, TBR1, TCEAL3, TCEAL5,
TCF7L2, TDRP, TESPA1, TEX22, TFAP2E, THEM4, THRB, THSD4, TIMP3, TJP2, TLCD4, TLN2, TLR4, TMEM121, TMEM175, TMEM179, TMEM196, TMEM232, TMEM245, TMEM47, TMEM63A, TMEM65, TMIE, TNIK, TNNT1,
TNS3, TOLLIP, TOMT, TP53TG5, TPCN1, TRAK1, TRIL, TSC1, TSPYL2, TSR2, TSSK4, TUBA4A, UBR3, UROS, USP27X, UVSSA, VAMP1, VEPH1, VIPR1, VPS53, VSTM2L, VWC2L, WDR31, WDR7, WDR86,
WFS1, WIPF2, WNK2, WNT7A, WWC1, YAF2, ZBTB16, ZBTB20, ZC3H7B, ZCCHC12, ZCCHC18, ZFP92, ZFR2, ZFYVE16, ZHX2, ZHX3, ZMAT1, ZMYND15, ZNF275, ZNF385A, ZNF467, ZNF483, ZNF609, ZNF846, ZSWIM6

Set: PMC6251785-mmc5.xls-DM-ID DMPK
Study: PMC6251785
